thymus epithelium
Mus musculus, Alliance of Genome Resources curated wild-type expression

Identifier: EMAPA:35864
Parent terms: is a epithelium; part of thymus
Child terms with annotated genes: thymus subcapsular epithelium (1); thymus cortex epithelium (7); thymus medulla epithelium (9)
Aspect: anatomical structure

Genes expressed here (12):
- Arf6 (ARF GTPase 6): (TS27, RNA in situ) PMID:21069828; (TS28, RNA in situ) PMID:21069828
- Isl1 (ISL1 transcription factor, LIM/homeodomain): (TS28, immunohistochemistry) PMID:22087235
- Enpep (glutamyl aminopeptidase): (TS28, immunohistochemistry) PMID:22786774
- Krt17 (keratin 17): (TS28, immunohistochemistry) PMID:9786956
- Krt5 (keratin 5): (TS28, immunohistochemistry) PMID:22087235
- Mpzl2 (myelin protein zero-like 2): (TS28, immunohistochemistry) PMID:17362876
- Foxn1 (forkhead box N1): (TS27, immunohistochemistry) PMID:17158094; (TS28, immunohistochemistry) PMID:22087235; 1 more
- Fn1 (fibronectin 1): (TS28, immunohistochemistry) PMID:7526952
- Smoc2 (SPARC related modular calcium binding 2): (TS28, immunohistochemistry) PMID:18582461
- Tnc (tenascin C): (TS28, immunohistochemistry) PMID:7687262
- Foxg1 (forkhead box G1): (TS28, immunohistochemistry) PMID:22087235
- Sst (somatostatin): (TS28, immunohistochemistry) PMID:12115637

Further genes annotated to more specific terms (9):
- Aff4 (AF4/FMR2 family, member 4)
- Aire (autoimmune regulator)
- Epha1 (Eph receptor A1)
- Krt8 (keratin 8)
- Limk2 (LIM domain kinase 2)
- Psmb11 (proteasome (prosome, macropain) subunit, beta type, 11)
- Shh (sonic hedgehog signaling molecule)
- Tbata (thymus, brain and testes associated)
- Zbtb7a (zinc finger and BTB domain containing 7a)
